Set: hypoplastic scapulae
Species: Homo sapiens
Database: Harmonizome dataset HPO Gene-Disease Associations
Description: Underdeveloped scapula. (Human Phenotype Ontology, HP_0000882)
Link: http://compbio.charite.de/hpoweb/showterm?id=HP:0000882
Set type: phenotype
Association: gene-phenotype associations by mapping disease genes to disease phenotypes
Measurement: association by data aggregation

Genes (18):
- FLNA (filamin A)
- DYM (dymeclin)
- COL11A1 (collagen type XI alpha 1 chain)
- GNPTAB (N-acetylglucosamine-1-phosphate transferase subunits alpha and beta)
- TBX3 (T-box transcription factor 3)
- RIPK4 (receptor interacting serine/threonine kinase 4)
- SOX9 (SRY-box transcription factor 9)
- TRIP11 (thyroid hormone receptor interactor 11)
- WDR35 (WD repeat domain 35)
- RUNX2 (RUNX family transcription factor 2)
- GSC (goosecoid homeobox)
- SLC35D1 (solute carrier family 35 member D1)
- FGFR1 (fibroblast growth factor receptor 1)
- TBX15 (T-box transcription factor 15)
- ACTB (actin beta)
- PCNT (pericentrin)
- NSDHL (NAD(P) dependent 3-beta-hydroxysteroid dehydrogenase NSDHL)
- FGFR3 (fibroblast growth factor receptor 3)
